Gene list: pld2
Organism: Homo sapiens
Source: Harmonizome dataset GeneRIF Biological Term Annotations
Set type: biological term
Association: gene-biological term associations from literature-supported statements describing functions of genes
Measurement: association by literature curation
phospholipase D2. The protein encoded by this gene catalyzes the hydrolysis of phosphatidylcholine to phosphatidic acid and choline. The activity of the encoded enzyme is enhanced by phosphatidylinositol 4,5-bisphosphate and ADP-ribosylation factor-1. This protein localizes to the peripheral membrane and may be involved in cytoskeletal organization, cell cycle control, transcriptional regulation, and/or regulated secretion. Two transcript variants encoding different isoforms have been found for this gene.[provided by RefSeq, Jul 2011] (NCBI Entrez Gene Database, 5338)

Genes (33):
ABCA1, AKT1, APP, ARF4, ARF6, ATP8B1, CHDH, CHRM3, CSNK2B, CXCL8, EGFR, EWSR1, FLI1, GPLD1, GRB2, IL2, ITGAL, JAK3, MAPK1, MAPK3, MIR203A, MTOR, OPRM1, PDCD6IP, PDGFB,
PLD1, PLD2, PRKCD, PTGS2, RAC2, RPS6KB1, SDCBP, SOS1
